GO term: lysosomal lumen pH elevation
Species: Rattus norvegicus
Database: Gene Ontology annotations
Description: Any process that increases the pH of the lysosomal lumen, corresponding to a decrease in hydrogen ion concentration.
Identifier: GO:0035752
Synonyms: lysosome pH elevation
Parent terms: is a intracellular pH elevation
Aspect: biological process
Evidence codes: IEA electronic annotation; ISO sequence orthology; ISS sequence or structural similarity

Genes annotated directly (5):
- Cln3 (CLN3 lysosomal/endosomal transmembrane protein, battenin): involved in, ISO
- Oca2 (OCA2 melanosomal transmembrane protein): involved in, IEA; ISO
- Slc45a2 (solute carrier family 45, member 2): involved in, IEA; ISO
- Slc7a11 (solute carrier family 7 member 11): involved in, IEA; ISO
- Tmem175 (transmembrane protein 175): involved in, ISS; IEA; ISO
